actin filament bundle
Mus musculus, Gene Ontology annotations

An assembly of actin filaments that are on the same axis but may be oriented with the same or opposite polarities and may be packed with different levels of tightness.

Identifier: GO:0032432
Parent terms: is a cellular anatomical structure; part of actin cytoskeleton
Child terms with annotated genes: actin rod (1); contractile actin filament bundle (99)
Aspect: cellular component
Evidence codes: IBA biological aspect of ancestor; IDA direct assay; IEA electronic annotation; ISO sequence orthology; ISS sequence or structural similarity

Genes annotated directly (11):
- Cryab (crystallin, alpha B): located in, ISO; IEA
- Diaph3 (diaphanous related formin 3): is active in, IDA PMID:16556604
- Flna (filamin, alpha): located in, IDA (part of chondrocyte) PMID:24436304
- Lcp1 (lymphocyte cytosolic protein 1): is active in, IBA | located in, ISO
- Marcks (myristoylated alanine rich protein kinase C substrate): is active in, IBA | located in, IDA PMID:15640140
- Micall2 (MICAL-like 2): located in, IDA PMID:16525024
- Pls1 (plastin 1 (I-isoform)): is active in, IBA
- Pls3 (plastin 3 (T-isoform)): is active in, IBA
- Rflna (refilin A): is active in, IBA | located in, IDA (part of chondrocyte) PMID:24436304
- Rflnb (refilin B): is active in, IBA | located in, IDA (part of chondrocyte) PMID:24436304
- Vil1 (villin 1): located in, ISS; IEA; ISO

Further genes annotated to more specific terms (98):
- Gas2l2 (growth arrest-specific 2 like 2)
- Actn4 (actinin alpha 4)
- Ablim3 (actin binding LIM protein family, member 3)
- Mylk (myosin, light polypeptide kinase)
- Cyba (cytochrome b-245, alpha polypeptide)
- Mlph (melanophilin)
- Fhod1 (formin homology 2 domain containing 1)
- Synpo2 (synaptopodin 2)
- Limch1 (LIM and calponin homology domains 1)
- Flnb (filamin, beta)
- Prkcz (protein kinase C, zeta)
- Myl9 (myosin, light polypeptide 9, regulatory)
- Acta1 (actin alpha 1, skeletal muscle)
- Ppp1r12b (protein phosphatase 1, regulatory subunit 12B)
- Trip6 (thyroid hormone receptor interactor 6)
- Xirp2 (xin actin-binding repeat containing 2)
- Ppp1r12a (protein phosphatase 1, regulatory subunit 12A)
- Sh2b2 (SH2B adaptor protein 2)
- Septin5 (septin 5)
- Cttn (cortactin)
- Nebl (nebulette)
- Shroom4 (shroom family member 4)
- Daam1 (dishevelled associated activator of morphogenesis 1)
- Gas2l1 (growth arrest-specific 2 like 1)
- Myh9 (myosin, heavy polypeptide 9, non-muscle)
- Tmsb15b2 (thymosin beta 15b2)
- Pdlim7 (PDZ and LIM domain 7)
- Vangl2 (VANGL planar cell polarity 2)
- Fermt2 (fermitin family member 2)
- Asb2 (ankyrin repeat and SOCS box-containing 2)
- Bloc1s6 (biogenesis of lysosomal organelles complex-1, subunit 6, pallidin)
- Myh6 (myosin, heavy polypeptide 6, cardiac muscle, alpha)
- Pstpip1 (proline-serine-threonine phosphatase-interacting protein 1)
- Lima1 (LIM domain and actin binding 1)
- Zyx (zyxin)
- Dst (dystonin)
- Myh10 (myosin, heavy polypeptide 10, non-muscle)
- Myh7 (myosin, heavy polypeptide 7, cardiac muscle, beta)
- Tpm3 (tropomyosin 3, gamma)
- Tpm4 (tropomyosin 4)
- Spef1 (sperm flagellar 1)
- Lpp (LIM domain containing preferred translocation partner in lipoma)
- Acta2 (actin alpha 2, smooth muscle, aorta)
- Actb (actin, beta)
- Fam107a (family with sequence similarity 107, member A)
- Sipa1l3 (signal-induced proliferation-associated 1 like 3)
- Evl (Ena-vasodilator stimulated phosphoprotein)
- Dctn4 (dynactin 4)
- Ilk (integrin linked kinase)
- Vcl (vinculin)
- Luzp1 (leucine zipper protein 1)
- Fhl3 (four and a half LIM domains 3)
- Fblim1 (filamin binding LIM protein 1)
- Pdlim1 (PDZ and LIM domain 1 (elfin))
- Afap1l1 (actin filament associated protein 1-like 1)
- Enah (ENAH actin regulator)
- Coro1b (coronin, actin binding protein 1B)
- Rai14 (retinoic acid induced 14)
- Amot (angiomotin)
- Pdlim2 (PDZ and LIM domain 2)
- Fscn1 (fascin actin-bundling protein 1)
- Myh14 (myosin, heavy polypeptide 14)
- Gas2 (growth arrest specific 2)
- Cnn2 (calponin 2)
- Tek (TEK receptor tyrosine kinase)
- Myl12b (myosin, light chain 12B, regulatory)
- Pdlim3 (PDZ and LIM domain 3)
- Pgm5 (phosphoglucomutase 5)
- Mprip (myosin phosphatase Rho interacting protein)
- Nox4 (NADPH oxidase 4)
- Dixdc1 (DIX domain containing 1)
- Sorbs1 (sorbin and SH3 domain containing 1)
- Palld (palladin, cytoskeletal associated protein)
- Klhl2 (kelch-like 2, Mayven)
- Tlnrd1 (talin rod domain containing 1)
- Pxn (paxillin)
- Cttnbp2nl (CTTNBP2 N-terminal like)
- Afap1 (actin filament associated protein 1)
- Ablim1 (actin-binding LIM protein 1)
- Cfl1 (cofilin 1, non-muscle)
- Septin11 (septin 11)
- Synpo (synaptopodin)
- Ldb3 (LIM domain binding 3)
- Bag3 (BCL2-associated athanogene 3)
- Actn1 (actinin, alpha 1)
- Coro2b (coronin, actin binding protein, 2B)
- Myh11 (myosin, heavy polypeptide 11, smooth muscle)
- Pdlim4 (PDZ and LIM domain 4)
- Septin7 (septin 7)
- Dlc1 (deleted in liver cancer 1)
- Septin9 (septin 9)
- Mst1r (macrophage stimulating 1 receptor (c-met-related tyrosine kinase))
- Pdlim5 (PDZ and LIM domain 5)
- Ror1 (receptor tyrosine kinase-like orphan receptor 1)
- Ppp1r12c (protein phosphatase 1, regulatory subunit 12C)
- Tpm1 (tropomyosin 1, alpha)
- Xirp1 (xin actin-binding repeat containing 1)
- Ptk2 (PTK2 protein tyrosine kinase 2)
